Disease: Acromegaly
Species: Homo sapiens
Database: DisGeNET, all sources
UMLS: C0001206
Class: Disease or Syndrome

Score 0.3 or more (5):
GH1, IGF1, AIP, GNAS, GPR101

Score 0.1 to 0.3 (2):
- GHR (growth hormone receptor)
- SST (somatostatin)

Score below 0.1, mostly text-mined (131):
MEN1 PTPRF GHRH SSTR2 SSTR5 IGFBP3 PRL AHR PPARG BRAF CDKN1B IGF1R POU1F1 PRKAR1A REN SLC20A1 SOCS2 AGT ARRB1 CALR CDKN2A CST3 ACE GDNF GIPR
MTHFR POMC RET SMS TRIM21 SSTR1 TP53 VDR KL FGF21 ESRP1 GRK2 AGRP AGTR1 ALPP AMH APOE ATHS BAX BTF3P11 CA1 CALCA CISH CRP CTSB
CYP11B2 DMBT1 DPP4 E2F1 FGF2 FLNA GCG GHRHR GIP GLP1R GNAI2 GSTP1 HSD11B1 IGSF1 INS EIF6 JAK2 LEP LGALS3 LPL MKI67 MMP2 MTR MTRR MYC
NCAM1 NPPB NRAS OGG1 TNFRSF11B PLAGL1 PRKACB PTH PTPN3 PTPN4 RAF1 RENBP BRD2 RORC S100A1 SRL CCL2 SLC5A2 SLPI TP73 TRH TRHR TWIST1 TXN VEGFA
TNFSF11 DGCR2 ABCB6 NAMPT CIB1 CCL27 UTS2 CHEK2 ZHX2 RAB18 ATRNL1 PDLIM3 SOST GHRL UGT1A1 NAT10 GPRC5D GPRC5C NPDC1 NDRG2 MIB1 FTO EHMT1 ASRGL1 ARHGAP24
RSS ZACN MIR21 MIR660 ZGLP1 H3P10
